Organism: Mus musculus
Source: MSigDB 2026.2.Mm, Mammalian Phenotype Ontology

Members (12):
Nbea, Nprl3, Myh10, Ift27, Col27a1, Gad1, Trp63, Pbx1, Bmp5, Slc32a1, Gpc3, Lrp2

Gene list: MP_UMBILICAL_HERNIA
an outward bulging (protrusion) of the abdominal lining or part of the abdominal organ(s) through the area around the umbilicus; occurs when the muscle through which blood vessels pass to feed the developing fetus fails to completely close
Exact source: MP:0010146
